Transcription factor: ZNF43 (zinc finger protein 43)
Species: Homo sapiens
Database: ChEA3 tissue library, pancreas
Content: genes co-expressed with the factor in samples of this tissue

Co-expressed genes (300):
ZNF737 ZNF208 RP11-62E14.2 RP11-117N2.2 ZNF676 RPL29P33 NIFKP6 RP11-432N13.2 MSTN STPG2 ZNF728 ZNF92 TAS1R1 ZNF708 AC007318.5 EFCAB10 ZNF355P HIGD1AP14 RP11-680E19.1 ZNF91 WDR17 OR8B7P EEF1A1P5 EMILIN3 CTB-50E14.5
PDE7B RP11-255H23.2 CTD-2116N17.1 ACSM6 ACTG1P19 RP5-1021I20.4 RP11-484L7.1 PTTG1P1 FCF1P5 PRDM5 PIGPP2 RP11-47G4.1 SLC25A15P2 GPATCH11P1 ZFRP1 SLC25A6P3 CTB-88F18.2 PIGPP3 CTC-250P20.1 ZNF735 RNASE8 RP11-182N22.7 RP11-361A23.2 RP11-58H15.3 YBX1P3
RP11-1082L8.1 SPHAR RP11-101E19.8 CTD-3018O17.6 RP11-32B5.2 ZNF736P5Y RP5-1053E7.3 RP11-760D2.4 RP11-162I7.2 RP11-57B24.2 RP5-837M10.1 CTD-2119L1.1 RP11-10F11.2 C6orf163 RP11-791G16.4 ZNF736P6Y RP11-203L2.3 RP11-225N10.3 RP11-293D9.2 CTAGE14P RP11-317B3.2 RPL23AP78 NIFKP2 RPL21P109 ZNF725P
RP11-88E18.1 RP11-341D18.6 KLHL2P1 OR10AE1P CHCHD3P3 IL2 TEKT3 AC013429.4 RP3-472M2.2 RP11-665C16.1 UBE2CP1 SNX27 RP1-319M7.2 FKBP4P6 FAM8A3P RPL21P47 RP4-607J2.1 RPL23AP50 RPL21P129 CTB-1I21.2 RP11-953B20.2 RP13-346H10.2 FAM220BP ELK2BP AL356289.1
BEND3P2 ZNF679 ST13P16 LARP1P1 RP11-557F20.2 PDXDC2P ST13P15 BTBD10P2 RP11-813P10.2 HNRNPA1P7 METTL15P3 ADH5P2 CNOT7P2 CLIC1P1 RP11-214J9.1 HNRNPA1P66 RP11-340I6.5 RPL21P75 RP11-58A17.2 RP11-569A2.2 RP11-160A9.3 DSCR8 ATP5PBP1 RP11-274J15.2 RP11-175B9.3
ENPP7P12 VDAC2P1 RAP1AP RP1-101G11.2 SMARCE1P2 RP11-56H16.1 HSP90B3P CTD-2272G21.2 MAGOH2P RP1-102G20.4 RP11-136C24.1 PRELID3BP10 RP4-792G4.3 AC002519.6 MTND4P26 CTD-2015H6.2 RP11-81H14.3 RP11-372K20.1 MAPK6P2 CTD-2122P11.1 TPT1P14 RP1-281H8.3 RP11-629O4.1 ST13P18 RP11-420A21.1
ST13P21 DTWD2 TMED11P NUS1P1 TRDMT1 RPS26P3 BNIP3P25 RP11-365D23.4 AC027612.1 RP11-959F10.5 RP3-355L5.3 RPS4XP18 NPM1P32 ZNF479 CTD-2571L23.9 RP11-204C16.4 RP11-454P7.1 GGTLC2 GAPDHP76 POM121L14P RP4-814D15.1 RP11-73M18.11 GLULP4 GDI2P1 ADH5P3
RAP1BP3 PDLIM1P1 SLC2A3P4 ST13P13 XXBAC-B562F10.12 IPO7P1 CYCSP23 BTBD10P1 RP3-509I19.1 CDC42P2 RPL21P106 RP5-933K21.2 KRASP1 QRSL1P3 YWHAZP7 AC078899.3 CTAGE15 RP11-760D2.13 AC010412.1 AC022405.1 HNRNPA1P57 MTND2P32 RPL21P110 RP11-112N19.1 RP11-177C12.4
RPL23AP18 ZNF595 TLK1P1 RP4-814D15.2 ADAM7 KRT8P28 ICE1 RP11-325E14.2 POU4F2 RGPD4 RP11-423F24.3 RP11-430C7.2 ST13P10 TTC23L VPS26AP1 CDC42P5 RPL7P45 ZNF678 CROCCP5 ADGRE4P RPL21P66 HERC2P10 RPL23AP73 RPL21P103 RP3-399J4.1
PCDHGC5 ST13P20 RP11-19G24.1 RPS27AP2 MTCYBP14 CCNT2 RP11-11C20.1 SF3A3P1 GLUD2 ADHFE1 AC092835.2 RPL21P136 RP11-444J21.2 ZNF729 EGFEM1P SPATA2P1 DBF4P1 RP11-211G3.2 ST13P5 RP11-536C10.1 THAP12P9 RP11-536C10.12 RP11-340I6.6 ZNF721 TOMM20P1
RBMXP1 NPM1P27 CCDC172 ADH5P4 RPL21P71 AC002069.6 RP11-73B8.1 SYNJ2BP-COX16 RP11-539G18.1 NPM1P10 RPL23AP52 TTLL2 RPL23AP95 HNRNPCP10 TFAMP1 RPL29P22 GRAMD4P7 MTND1P32 CHCHD3P1 RP11-355K23B.1 RPL23AP31 PALM2AKAP2 KRT8P25 RPS6P22 AC006445.7
RPL21P43 RP11-561N12.2 RPL7P25 ZNF107 HMGB3P14 CTD-2244C20.1 ST13P19 RP11-432B6.3 HSPD1P8 ST13P4 HCRTR1 AC013474.4 H2BP1 RP11-345I18.4 RP3-347M6.2 RPL35P9 CYP4F60P HS6ST1P1 RP11-641A6.5 RP11-566K19.8 FTH1P20 ZNF732 RP6-22P16.1 SRMP2 ACTG1P18
